# Combined immunodeficiency due to ITK deficiency ORPHA:538963

Organism: Homo sapiens
Source: Enrichr library Orphanet Augmented 2021
Set type: genes associated with a disease
Resource: http://www.orphadata.org/

Genes (101):
- SLAMF6 (SLAM family member 6)
- GIMAP5 (GTPase, IMAP family member 5)
- IL2RG (interleukin 2 receptor subunit gamma)
- GIMAP7 (GTPase, IMAP family member 7)
- KLRK1 (killer cell lectin like receptor K1)
- CD2 (CD2 molecule)
- UBASH3A (ubiquitin associated and SH3 domain containing A)
- GZMK (granzyme K)
- TIGIT (T cell immunoreceptor with Ig and ITIM domains)
- KLRB1 (killer cell lectin like receptor B1)
- RHOH (ras homolog family member H)
- TXK (TXK tyrosine kinase)
- NLRC3 (NLR family CARD domain containing 3)
- ZNF831 (zinc finger protein 831)
- PTPRC (protein tyrosine phosphatase receptor type C)
- LY9 (lymphocyte antigen 9)
- CD96 (CD96 molecule)
- SNX20 (sorting nexin 20)
- CCR4 (C-C motif chemokine receptor 4)
- GZMA (granzyme A)
- TNFSF8 (TNF superfamily member 8)
- TRBV2 (T cell receptor beta variable 2)
- CD28 (CD28 molecule)
- ICOS (inducible T cell costimulator)
- ARHGAP15 (Rho GTPase activating protein 15)
- PRF1 (perforin 1)
- TRAV21 (T cell receptor alpha variable 21)
- ANTXRLP1 (ANTXR like pseudogene 1)
- GIMAP1 (GTPase, IMAP family member 1)
- CD6 (CD6 molecule)
- GNLY (granulysin)
- GRAP2 (GRB2 related adaptor protein 2)
- TESPA1 (thymocyte expressed, positive selection associated 1)
- GPR171 (G protein-coupled receptor 171)
- LAT (linker for activation of T cells)
- SH2D1A (SH2 domain containing 1A)
- CTLA4 (cytotoxic T-lymphocyte associated protein 4)
- ACAP1 (ArfGAP with coiled-coil, ankyrin repeat and PH domains 1)
- LCK (LCK proto-oncogene, Src family tyrosine kinase)
- ZAP70 (zeta chain of T cell receptor associated protein kinase 70)
- CD3E (CD3 epsilon subunit of T-cell receptor complex)
- C16orf54 (chromosome 16 open reading frame 54)
- GZMB (granzyme B)
- CD5 (CD5 molecule)
- PYHIN1 (pyrin and HIN domain family member 1)
- TRBC1 (T cell receptor beta constant 1)
- ZBP1 (Z-DNA binding protein 1)
- ITGAL (integrin subunit alpha L)
- CARINH (colitis associated IRF1 antisense regulator of intestinal homeostasis)
- TRBV27 (T cell receptor beta variable 27)
- TRAV17 (T cell receptor alpha variable 17)
- TRAT1 (T cell receptor associated transmembrane adaptor 1)
- KLRD1 (killer cell lectin like receptor D1)
- LAX1 (lymphocyte transmembrane adaptor 1)
- P2RY10 (P2Y receptor family member 10)
- CD3G (CD3 gamma subunit of T-cell receptor complex)
- IL16 (interleukin 16)
- GZMH (granzyme H)
- THEMIS (thymocyte selection associated)
- TRBV19 (T cell receptor beta variable 19)
- BIN2 (bridging integrator 2)
- CLEC2D (C-type lectin domain family 2 member D)
- TRBV18 (T cell receptor beta variable 18)
- CTSW (cathepsin W)
- ZC3H12D (zinc finger CCCH-type containing 12D)
- TRAV4 (T cell receptor alpha variable 4)
- GBP5 (guanylate binding protein 5)
- SEPTIN1 (septin 1)
- CD40LG (CD40 ligand)
- TRAV29DV5 (T cell receptor alpha variable 29/delta variable 5)
- TRAF3IP3 (TRAF3 interacting protein 3)
- SCML4 (Scm polycomb group protein like 4)
- PATL2 (PAT1 homolog 2)
- TRAV23DV6 (T cell receptor alpha variable 23/delta variable 6)
- SAMD3 (sterile alpha motif domain containing 3)
- TRGV10 (T cell receptor gamma variable 10 (non-functional))
- CD247 (CD247 molecule)
- TRAV14DV4 (T cell receptor alpha variable 14/delta variable 4)
- TRAV20 (T cell receptor alpha variable 20)
- TAGAP (T cell activation RhoGTPase activating protein)
- SIRPG (signal regulatory protein gamma)
- SLA2 (Src like adaptor 2)
- CD3D (CD3 delta subunit of T-cell receptor complex)
- GPR18 (G protein-coupled receptor 18)
- SLFN12L (schlafen family member 12 like)
- TRAV2 (T cell receptor alpha variable 2)
- ITK (IL2 inducible T cell kinase)
- TRBV9 (T cell receptor beta variable 9)
- PARP15 (poly(ADP-ribose) polymerase family member 15)
- ANKRD44 (ankyrin repeat domain 44)
- GPR65 (G protein-coupled receptor 65)
- IKZF3 (IKAROS family zinc finger 3)
- CD226 (CD226 molecule)
- IL12RB1 (interleukin 12 receptor subunit beta 1)
- TRAC (T cell receptor alpha constant)
- TRAV19 (T cell receptor alpha variable 19)
- TRAV16 (T cell receptor alpha variable 16)
- GVINP1 (GTPase, very large interferon inducible pseudogene 1)
- FASLG (Fas ligand)
- FCRL3 (Fc receptor like 3)
- GPR174 (G protein-coupled receptor 174)
